# TRAPPC3L

Organism: Homo sapiens
Source: miEAA, miRTarBase mature

microRNAs (15):
- hsa-miR-1200
- hsa-miR-1271-5p
- hsa-miR-1293
- hsa-miR-182-5p
- hsa-miR-216b-3p
- hsa-miR-3156-3p
- hsa-miR-3670
- hsa-miR-4301
- hsa-miR-4324
- hsa-miR-4483
- hsa-miR-4642
- hsa-miR-532-3p
- hsa-miR-544b
- hsa-miR-6749-3p
- hsa-miR-96-5p
